Organism: Mus musculus
Source: Mouse Genome Informatics, Mammalian Phenotype annotations of single-gene genotypes

Genes whose perturbation gives this phenotype (51):
- Adgrg3 (adhesion G protein-coupled receptor G3): Adgrg3<tm1Zgwg>/Adgrg3<tm1Zgwg> PMID:24113187
- Aicda (activation-induced cytidine deaminase): Aicda<tm1b(EUCOMM)Hmgu>/Aicda<tm1b(EUCOMM)Hmgu>
- Aire (autoimmune regulator): Aire<tm1Pltn>/Aire<tm1Pltn> PMID:16709926
- Apoe (apolipoprotein E): Apoe<tm1Unc>/Apoe<tm1Unc> PMID:18325838
- Arhgap17 (Rho GTPase activating protein 17): Arhgap17<tm1b(EUCOMM)Wtsi>/Arhgap17<tm1b(EUCOMM)Wtsi>
- Arhgef1 (Rho guanine nucleotide exchange factor 1): Arhgef1<tm1.1Rmt>/Arhgef1<tm1.1Rmt> PMID:16286020
- Atp11c (ATPase, class VI, type 11C): Atp11c<ambr>/Y PMID:21423173
- Bach2 (BTB and CNC homology, basic leucine zipper transcription factor 2): Bach2<tm1a(EUCOMM)Wtsi>/Bach2<tm1a(EUCOMM)Wtsi>; Bach2<tm1b(EUCOMM)Wtsi>/Bach2<tm1b(EUCOMM)Wtsi>
- Bcl10 (B cell leukemia/lymphoma 10): Bcl10<tm1Swm>/Bcl10<tm1Swm> PMID:12910267
- Bcl3 (B cell leukemia/lymphoma 3): Bcl3<tm1Sbn>/Bcl3<tm1Sbn> PMID:24244019
- Birc3 (baculoviral IAP repeat-containing 3): Birc3<tm1Jda>/Birc3<tm1Jda> PMID:21048983
- Blnk (B cell linker): Blnk<tm1Dkit>/Blnk<tm1Dkit> PMID:16481047
- Bmal1 (basic helix-loop-helix ARNT like 1): Bmal1<tm1Bra>/Bmal1<tm1Bra> PMID:16925591
- Btk (Bruton agammaglobulinemia tyrosine kinase): Btk<xid>/Btk<xid> PMID:11371362
- Cd5 (CD5 antigen): Cd5<tm1.1Chra>/Cd5<tm1.1Chra> PMID:22904299
- Cd72 (CD72 antigen): Cd72<tm1Jrp>/Cd72<tm1Jrp> PMID:10549631
- Cr2 (complement receptor 2): Cr2<tm1Crr>/Cr2<tm1Crr> PMID:11371362
- Dock10 (dedicator of cytokinesis 10): Dock10<tm1a(EUCOMM)Hmgu>/Dock10<tm1a(EUCOMM)Hmgu> PMID:27502165
- Duoxa2 (dual oxidase maturation factor 2): Duoxa2<tm1b(KOMP)Wtsi>/Duoxa2<tm1b(KOMP)Wtsi>
- Fli1 (Fli1 proto-oncogene, ETS transcription factor): Fli1<tm1.1Dkw>/Fli1<tm1.1Dkw> PMID:18641300
- Igh (immunoglobulin heavy chain complex): Igh<deltaD>/Igh<deltaD> PMID:15699070; Igh<tm2.1Hws>/Igh<tm2.1Hws> PMID:16754718; Igh<tm2.1Hws>/Igh<tm2.1Hws> PMID:19050258; 2 more
- Ighm (immunoglobulin heavy constant mu): Ighm<tm1Msn>/Ighm<tm1Msn> PMID:12471099; Ighm<tm1.1(IGH-2)Cog>/Ighm<tm1.1(IGH-2)Cog> PMID:20133609
- Irf8 (interferon regulatory factor 8): Irf8<tm1Hor>/Irf8<tm1Hor> PMID:21178004
- Kdelr1 (KDEL (Lys-Asp-Glu-Leu) endoplasmic reticulum protein retention receptor 1): Kdelr1<m1Btlr>/Kdelr1<m1Btlr> PMID:26438836
- Klhl6 (kelch-like 6): Klhl6<tm1Sato>/Klhl6<tm1Sato> PMID:16166635
- Lyn (Lyn proto-oncogene, Src family tyrosine kinase): Lyn<tm1Sor>/Lyn<tm1Sor> PMID:19150426; Lyn<mld4>/Lyn<mld4> PMID:19201855; Lyn<tm1Ard>/Lyn<tm1Ard> PMID:19201855; 1 more
- Map3k14 (mitogen-activated protein kinase kinase kinase 14): Map3k14<tm1.2Gne>/Map3k14<tm1.2Gne> PMID:26116508
- Micu1 (mitochondrial calcium uptake 1): Micu1<em#Fink>/Micu1<em#Fink> PMID:27477272
- Mtor (mechanistic target of rapamycin kinase): Mtor<tm1Lgm>/Mtor<tm1Lgm> PMID:21079150
- Nfkb2 (nuclear factor of kappa light polypeptide gene enhancer in B cells 2, p49/p100): Nfkb2<xdr>/Nfkb2<xdr> PMID:12391023; Nfkb2<Lym1>/Nfkb2<Lym1> PMID:18025196
- Nfkbia (nuclear factor of kappa light polypeptide gene enhancer in B cells inhibitor, alpha): Nfkbia<tm1.1Smiy>/Nfkbia<tm1.1Smiy> PMID:21333553; Nfkbia<tm1.1Smiy>/Nfkbia<+> PMID:21333553
- Paxx (non-homologous end joining factor): Paxx<em1Spj>/Paxx<em1Spj> PMID:27798842
- Pdia6 (protein disulfide isomerase associated 6): Pdia6<em1Btlr>/Pdia6<m1Btlr> PMID:31985756
- Pepd (peptidase D): Pepd<tm1b(KOMP)Wtsi>/Pepd<tm1b(KOMP)Wtsi>
- Pik3ap1 (phosphoinositide-3-kinase adaptor protein 1): Pik3ap1<tm1Kuro>/Pik3ap1<tm1Kuro> PMID:12833156
- Plcg2 (phospholipase C, gamma 2): Plcg2<tm1Jni>/Plcg2<tm1Jni> PMID:12928432
- Ptpn2 (protein tyrosine phosphatase, non-receptor type 2): Ptpn2<tm1Mtr>/Ptpn2<tm1Mtr> PMID:22590589; Ptpn2<tm2.1Ttig>/Ptpn2<tm2.1Ttig> PMID:22590589
- Ptpn22 (protein tyrosine phosphatase, non-receptor type 22 (lymphoid)): Ptpn22<tm1.1Draw>/Ptpn22<tm1.1Draw> PMID:23619366; Ptpn22<tm1.1Draw>/Ptpn22<+> PMID:23619366
- Ptprc (protein tyrosine phosphatase receptor type C): Ptprc<tm1Weis>/Ptprc<tm1Weis> PMID:19299707
- Rras2 (RAS oncogene related 2): Rras2<Gt(OST361011)Lex>/Rras2<Gt(OST361011)Lex> PMID:19561613; Rras2<Gt(OST361011)Lex>/Rras2<+> PMID:19561613
- Sfn (stratifin): Sfn<tm1Mak>/Sfn<tm1Mak> PMID:21205887
- Siglec1 (sialic acid binding Ig-like lectin 1, sialoadhesin): Siglec1<tm1Croc>/Siglec1<tm1Croc> PMID:16449664
- Son (Son DNA binding protein): Son<em1.1Bcgen>/Son<+> PMID:38290089
- Spns2 (SPNS lysolipid transporter 2, sphingosine-1-phosphate): Spns2<tm1.2Nmoc>/Spns2<tm1.2Nmoc> PMID:22406534; Spns2<tm1a(KOMP)Wtsi>/Spns2<tm1a(KOMP)Wtsi> PMID:22664872
- Sppl2a (signal peptide peptidase like 2A): Sppl2a<tm1Dgen>/Sppl2a<tm1Dgen> PMID:23267013; Sppl2a<chompB>/Sppl2a<chompB> PMID:23267013; Sppl2a<tm1Basc>/Sppl2a<tm1Basc> PMID:23267015
- Tle4 (transducin-like enhancer of split 4): Tle4<tm1.2Dasw>/Tle4<tm1.2Dasw> PMID:25153823
- Tlr7 (toll-like receptor 7): Tlr8/Tlr7<tm1Vlcg>/Tlr8/Tlr7<tm1Vlcg> PMID:20811154
- Tlr8 (toll-like receptor 8): Tlr8/Tlr7<tm1Vlcg>/Tlr8/Tlr7<tm1Vlcg> PMID:20811154
- Tnfsf13b (tumor necrosis factor (ligand) superfamily, member 13b): Tnfsf13b<tm1Msc>/Tnfsf13b<tm1Msc> PMID:11509691; Tnfsf13b<tm1Msc>/Tnfsf13b<tm1Msc> PMID:18624351; Tnfsf13b<tm1Cleg>/Tnfsf13b<tm1Cleg> PMID:11520463
- Wipf1 (WAS/WASL interacting protein family, member 1): Wipf1<tm1Geha>/Wipf1<tm1Geha> PMID:17086554
- Zbtb1 (zinc finger and BTB domain containing 1): Zbtb1<m1Btlr>/Zbtb1<m1Btlr> PMID:22201126

Further genes annotated to more specific terms (1):
- Pgm3 (phosphoglucomutase 3)

Phenotype: decreased follicular B cell number
reduced number of resting mature B cells with distinct phenotypic characteristics (CD23-positive, CD21-positive) found typically in the B cell follicle region of the spleen and lymph nodes
Identifier: MP:0008174
Synonyms: reduced follicular B cell number
Parent terms: is a abnormal follicular B cell morphology; is a decreased mature B cell number
Child terms with annotated genes: absent follicular B cells (2)
